Potassium Cyanide
Homo sapiens, Harmonizome dataset CTD Gene-Chemical Interactions

A cyanide salt that has formula CKN. (Chemical Entities of Biological Interest Ontology, CHEBI_33191)

Link: http://ctdbase.org/detail.go?type=chem&acc=D011190
Set type: chemical
Association: gene-chemical associations by manual literature curation
Measurement: association by literature curation

Genes (9):
- BCL2 (BCL2 apoptosis regulator)
- SLC39A8 (solute carrier family 39 member 8)
- MPST (mercaptopyruvate sulfurtransferase)
- UCP2 (uncoupling protein 2)
- TST (thiosulfate sulfurtransferase)
- NOS2 (nitric oxide synthase 2)
- MPO (myeloperoxidase)
- SOD1 (superoxide dismutase 1)
- CTH (cystathionine gamma-lyase)
